spinocerebellar ataxia 26
Drosophila melanogaster, Alliance of Genome Resources disease annotations

An autosomal dominant cerebellar ataxia that is characterized by slowly progressive ataxia and oculomotor abnormalities, has material basis in mutation in the EEF2 gene.

Identifier: DOID:0050975
Synonyms: SCA26; spinocerebellar ataxia type 26
Parent terms: is a autosomal dominant cerebellar ataxia
Evidence codes: IEA electronic annotation

Associated genes (1):
- eEF2 (eukaryotic translation elongation factor 2): implicated via orthology, IEA based on EEF2 (Hsa), EFT2 (Sce)
